# endochondral bone growth

Organism: Rattus norvegicus
Source: Gene Ontology annotations
Aspect: biological process
Evidence codes: IEA electronic annotation; IEP expression pattern; IMP mutant phenotype; ISO sequence orthology

The increase in size or mass of an endochondral bone that contributes to the shaping of the bone.

Genes annotated directly (4):
- Ddr2 (discoidin domain receptor tyrosine kinase 2): involved in, IEA; ISO
- Evc (EvC ciliary complex subunit 1): involved in, IEA; ISO
- Fgfr2 (fibroblast growth factor receptor 2): involved in, IEP PMID:17169623
- Kdr (kinase insert domain receptor): involved in, IMP PMID:14612527

Genes annotated directly: acts upstream of or within, ISO (6):
Bnc2 Comp Ecm1 Ext1 Msx2 Ostn

Further genes annotated to more specific terms (26):
Atf2, Cer1, Col27a1, Col2a1, Col9a1, Cst5, Ctdspl2, Fosl2, Gusb, Ift80, Matn1, Mmp13, Nppc, Npr2, Poc1a, Rara, Rarb, Rarg, Sox9, Stc1, Tgfbr2, Thbs1, Thbs3, Tlr4, Tsku,
Zmpste24

Identifier: GO:0003416
Parent terms: is a bone growth
Child terms with annotated genes: growth plate cartilage development (28)
